PTBP1
Homo sapiens, miEAA, miRTarBase mature

microRNAs (99):
- hsa-miR-1-3p
- hsa-miR-1199-3p
- hsa-miR-1205
- hsa-miR-124-3p
- hsa-miR-125a-5p
- hsa-miR-125b-5p
- hsa-miR-1266-5p
- hsa-miR-127-5p
- hsa-miR-1286
- hsa-miR-1292-3p
- hsa-miR-133b
- hsa-miR-15b-5p
- hsa-miR-17-3p
- hsa-miR-17-5p
- hsa-miR-1908-3p
- hsa-miR-194-5p
- hsa-miR-30a-5p
- hsa-miR-3127-3p
- hsa-miR-3163
- hsa-miR-329-5p
- hsa-miR-340-5p
- hsa-miR-3648
- hsa-miR-3691-3p
- hsa-miR-3714
- hsa-miR-374a-5p
- hsa-miR-378a-3p
- hsa-miR-3910
- hsa-miR-3928-5p
- hsa-miR-3934-3p
- hsa-miR-4319
- hsa-miR-4440
- hsa-miR-4457
- hsa-miR-4467
- hsa-miR-4476
- hsa-miR-4477b
- hsa-miR-4480
- hsa-miR-4518
- hsa-miR-4707-3p
- hsa-miR-4722-5p
- hsa-miR-4732-3p
- hsa-miR-4736
- hsa-miR-4786-3p
- hsa-miR-506-3p
- hsa-miR-548a-5p
- hsa-miR-548ab
- hsa-miR-548ad-5p
- hsa-miR-548ae-5p
- hsa-miR-548ak
- hsa-miR-548am-5p
- hsa-miR-548ap-5p
- hsa-miR-548aq-5p
- hsa-miR-548ar-5p
- hsa-miR-548as-5p
- hsa-miR-548au-5p
- hsa-miR-548ay-5p
- hsa-miR-548az-5p
- hsa-miR-548b-5p
- hsa-miR-548bb-5p
- hsa-miR-548c-5p
- hsa-miR-548d-5p
- hsa-miR-548h-5p
- hsa-miR-548i
- hsa-miR-548j-5p
- hsa-miR-548n
- hsa-miR-548o-5p
- hsa-miR-548t-5p
- hsa-miR-548w
- hsa-miR-548y
- hsa-miR-5582-5p
- hsa-miR-559
- hsa-miR-604
- hsa-miR-605-3p
- hsa-miR-6076
- hsa-miR-615-3p
- hsa-miR-624-3p
- hsa-miR-647
- hsa-miR-657
- hsa-miR-659-5p
- hsa-miR-670-5p
- hsa-miR-671-5p
- hsa-miR-6734-3p
- hsa-miR-6756-3p
- hsa-miR-6762-3p
- hsa-miR-6797-3p
- hsa-miR-6798-5p
- hsa-miR-6806-3p
- hsa-miR-6808-5p
- hsa-miR-6830-5p
- hsa-miR-6854-5p
- hsa-miR-6869-3p
- hsa-miR-6876-5p
- hsa-miR-6893-5p
- hsa-miR-7108-3p
- hsa-miR-7856-5p
- hsa-miR-802
- hsa-miR-873-5p
- hsa-miR-92a-3p
- hsa-miR-92b-3p
- hsa-miR-940
